PMC4636315-pone.0142058.s002.docx-0-UP-REGULATED TRANSCRIPTS 1
Homo sapiens, Enrichr library Rummagene signatures

Study: PMC4636315
Set type: gene sets mined from supplementary tables of open-access papers
Resource: https://rummagene.com/

Labelled up (110):
ADGRG6, ANKRD10, AP1S2, ARGLU1, ARHGAP21, BBIP1, BCOR, BOLA2, BOLA2B, CARMIL1, CBX5, CCDC32, CDC42SE2, CNN3, CPNE8, CRIM1, CSNK2A1, CSNK2A3, DCBLD2, DENND5B, DICER1, DLG5, EEF1E1, EIF3F, EP400,
ETV5, FBXL20, FCF1, FEM1A, FGFR2, FOXA1, GNL3L, GOLIM4, HEATR3, HSP90B1, HSP90B2P, JAG1, KATNBL1, LMO7, LTBP1, MAGT1, MARCKS, MGA, MRPS15, MRPS5, MTPAP, MYH10, MYO10, MZT1, NAPEPLD,
NIPAL3, NUCKS1, NUDT12, NUP43, NUP58, OTUD1, PALMD, PCBP2, PCLO, PDK3, PDP2, PDS5B, PGGT1B, PGK1, PKN2, PKP4, PLPP3, PNN, PPM1A, PRELID3B, PRPS2, PRRC2C, PSMB4, RAP2A, RASL11A,
RASSF3, RBM25, RDH11, RHEB, RPL14, RPL38, RPS11, RWDD2B, SCD, SEL1L, SKI, SLFN11, SLFN13, SMC4, SRGAP2, SSU72, STAG2, STEEP1, STRN3, SUN1, TFRC, TGIF2, TMEM106B, TMEM106C, TRMT13,
TSLIG3A, UBE2H, UQCRC2, WNT5A, WSB2, ZNF420, ZNF566, ZNF652, ZNF667, ZYG11B
